Organism: Drosophila melanogaster
Source: Gene Ontology annotations
Aspect: biological process
Evidence codes: IBA biological aspect of ancestor

Genes annotated directly: involved in, IBA (6):
- Rrp6 (Rrp6)
- Rrp42 (Rrp42)
- Rrp40 (Ribosomal RNA processing 40)
- Zcchc7 (Zinc finger CCHC-type containing 7)
- Rrp45 (Rrp45)
- Rrp4 (Rrp4)

GO term: nuclear polyadenylation-dependent rRNA catabolic process
The chemical reactions and pathways occurring in the nucleus and resulting in the breakdown of a ribosomal RNA (rRNA) molecule, including RNA fragments released as part of processing the primary transcript into multiple mature rRNA species, initiated by the enzymatic addition of a sequence of adenylyl residues (polyadenylation) at the 3' end the target rRNA.
Identifier: GO:0071035
Parent terms: is a nuclear RNA surveillance
